Organism: Homo sapiens
Source: DSigDB
Evidence: approved drug, ChEMBL activity

Targets (2):
- EHMT2 (euchromatic histone lysine methyltransferase 2): Potency 11220.2 nM; Potency 39810.7 nM
- KDM4A (lysine demethylase 4A): Potency 56234.1 nM

Compound: tolazamide
